Organism: Homo sapiens
Source: Human Phenotype Ontology gene annotations

Genes with this phenotype in their diseases (1):
- MVK (mevalonate kinase): hyperimmunoglobulinemia D with periodic fever (OMIM:260920, 53/60); mevalonic aciduria (OMIM:610377, 2/3)

Phenotype: Increased circulating IgD concentration
An abnormally increased level of immunoglobulin D in blood.
Identifier: HP:0410246
Synonyms: Elevated IgD; Elevated serum IgD; IgD hypergammaglobulinemia; Increased circulating IgD level; Increased IgD level; Increased levels of IgD
Parent terms: is a Increased circulating immunoglobulin concentration; is a Abnormal circulating IgD concentration
